# centrosome duplication

Organism: Macaca mulatta
Source: Gene Ontology annotations
Aspect: biological process
Evidence codes: IBA biological aspect of ancestor; IEA electronic annotation; ISS sequence or structural similarity

The replication of a centrosome, a structure comprised of a pair of centrioles and peri-centriolar material from which a microtubule spindle apparatus is organized.

Genes annotated directly (1):
- KIR2DS4 (killer cell immunoglobulin like receptor, two Ig domains and short cytoplasmic tail 4): involved in, ISS

Genes annotated directly: involved in, IEA (10):
- CEP192 (centrosomal protein 192)
- SASS6 (SAS-6 centriolar assembly protein)
- CCP110 (centriolar coiled-coil protein 110)
- ROCK2 (Rho associated coiled-coil containing protein kinase 2)
- USP33 (ubiquitin specific peptidase 33)
- BRSK1 (BR serine/threonine kinase 1)
- CEP152 (centrosomal protein 152)
- ARHGEF10 (Rho guanine nucleotide exchange factor 10)
- BRCA2 (BRCA2 DNA repair associated)
- NDE1 (nudE neurodevelopment protein 1)

Genes annotated directly: involved in, IBA (4):
CHORDC1, CKAP5, ITGB1BP2, SAC3D1

Further genes annotated to more specific terms (22):
- DEUP1 (deuterosome assembly protein 1)
- C2CD3 (C2 domain containing 3 centriole elongation regulator)
- CEP72 (centrosomal protein 72)
- PITPNM3 (PITPNM family member 3)
- A0A5F8ANS3
- KIAA0753 (KIAA0753)
- WDR62 (WD repeat domain 62)
- PLK4 (polo like kinase 4)
- CDK5RAP2 (CDK5 regulatory subunit associated protein 2)
- CETN2 (centrin 2)
- POC1B (POC1 centriolar protein B)
- CNTROB (centrobin, centriole duplication and spindle assembly protein)
- RTTN (rotatin)
- CEP295 (centrosomal protein 295)
- CEP85 (centrosomal protein 85)
- CETN1 (centrin 1)
- POC5 (POC5 centriolar protein)
- CPAP (centrosome assembly and centriole elongation protein)
- CEP44 (centrosomal protein 44)
- CEP63 (centrosomal protein 63)
- CCDC57 (coiled-coil domain containing 57)
- CEP135 (centrosomal protein 135)

Identifier: GO:0051298
Synonyms: centrosome replication
Parent terms: is a cell cycle process; part of centrosome cycle
Child terms with annotated genes: centriole replication (25)
